Organism: Homo sapiens
Source: Enrichr library DisGeNET
Set type: genes associated with a disease
Resource: https://www.disgenet.org

Genes (9):
EPCAM, FASN, MDM2, PRSS1, RANBP2, TP53, TRP-AGG2-5, TRPC1, TYRP1

Gene list: Malignant tumor of eye
